calcium pantothenate
Homo sapiens, DSigDB

Evidence: PubChem bioassay activity

Targets (2):
- AR (androgen receptor): Potency 7.4978 uM; Potency 16.9301 uM; Ratio Potency (uM) 18.2807 uM
- NR3C1 (nuclear receptor subfamily 3 group C member 1): Ratio Potency (uM) 2.78822 uM
